Organism: Mus musculus
Source: Mouse Genome Informatics, Mammalian Phenotype annotations of single-gene genotypes

Genes whose perturbation gives this phenotype (1):
- Tlr3 (toll-like receptor 3): Tlr3<tm1Flv>/Tlr3<tm1Flv> PMID:16936008

Phenotype: increased circulating troponin I level
greater than the normal concentration in the blood of troponin I (TnI), a cardiac regulatory protein that controls the calcium mediated interaction between actin and myosin; elevated serum cardiac troponin I levels are highly sensitive and specific indicators of myocardial injury and used in the diagnosis of myocardial infarction
Identifier: MP:0031079
Parent terms: is a increased circulating troponin level
